Organism: Rattus norvegicus
Source: Alliance of Genome Resources disease annotations
Evidence codes: IEA electronic annotation

Associated genes (1):
- Dnah1 (dynein, axonemal, heavy chain 1): implicated via orthology, IEA based on DNAH1 (Hsa)

Disease: primary ciliary dyskinesia 37
A primary ciliary dyskinesia that has material basis in homozygous mutation in the DNAH1 gene on chromosome 3p21.
Identifier: DOID:0080266
Parent terms: is a primary ciliary dyskinesia
